# Unchar-18 iModulon

Organism: Bradyrhizobium diazoefficiens USDA 110
Source: iModulonDB, dataset modulome
Method: independent component analysis of an RNA expression compendium
Expression variance explained: 0.07%

Member genes:
- bll0266
- blr3357
- blr7680
- bll7641
- blr8002
- bsr2152
- bsl3676
- bll1836
- bll0006
- bll3015
- blr2078
- blr8273
- blr8174
- blr5674
- blr1606
- bll0269
- bll5734
- bll2107
- bsr3197
- bsr8262
- bsr8045
- bll0849
- bll2867
- bll0042
- bll5464
- bsl6852
- bll8055
- bll1805
- bll4818
- blr0494
- bsl1967
- blr0077
- blr2156
- bll0897
- bll0284
- blr3545
- bsr1910
- blr2024
- bll7204
- bsl2352
- bll3440
- blr3447
- bll6375
- blr3407
- bll8313
- blr1048
- bll2137
- bll6869
- bsl8315
- bsr8246
- bll0292
- bll3376
- blr8175
- bsr0350
- blr2256
- bll2744
- bll8054
- blr8079
- blr0013
- bll3417
- blr8224
- blr3358
- bll0069
- blr4075
- bsl7504
- blr0207
- blr1888
- bll6874
- blr1661
- bsr0036
- bll0265
- blr3162
- bsr3718
- blr1730
- bsl1651
- blr2026
- bll6855
- bll3243
- blr2106
- bsr1729
- blr0003
- blr2001
- bsr4462

Regulator: Unchar
Function: Unknown
Category: Uncharacterized
